Organism: Danio rerio
Source: Alliance of Genome Resources disease annotations
Evidence codes: IEA electronic annotation

Associated genes (1):
- cox7b (cytochrome c oxidase subunit 7B): implicated via orthology, IEA based on COX7B (Hsa)

Disease: linear skin defects with multiple congenital anomalies 2
A linear skin defects with multiple congenital anomalies characterized by linear skin defects, microcephaly, facial dysmorphism, and other congenital anomalies that has material basis in heterozygous mutation in the COX7B gene on chromosome Xq21.1.
Identifier: DOID:0111877
Synonyms: APLCC; COX7B-RELATED CONDITION; LSDMCA2; reticulolinear aplasia cutis congenita with microcephaly, facial dysmorphism, and other congenital anomalies
Parent terms: is a X-linked dominant disease; is a MLS syndrome; is a microcephaly; is a ectodermal dysplasia; is a Craniofacial Abnormalities
